# germ plasm (GO:0060293)

Organism: Caenorhabditis elegans
Source: WormEnrichr library GO Cellular Component AutoRIF
Set type: genes linked to the term through PubMed papers that mention both

Genes (20):
cul-2, glh-1, glh-2, glh-4, let-70, lig-4, mbk-2, mei-1, mei-2, mex-5, mex-6, par-1, pgl-1, pie-1, pos-1, pptr-1, rbx-1, rnf-1, vbh-1, zif-1
